Organism: Rattus norvegicus
Source: Alliance of Genome Resources disease annotations
Evidence codes: IEA electronic annotation

Associated genes (1):
- Scarf2 (scavenger receptor class F, member 2): implicated via orthology, IEA based on SCARF2 (Hsa)

Disease: Van den Ende-Gupta syndrome
A syndrome characterized by severe contractual arachnodactyly, distinctive facial features, blepharophimosis, and absence of neurological involvement that has material basis in homozygous or compound heterozygous mutation in the SCARF2 gene on chromosome 22q11.21.
Identifier: DOID:0111699
Synonyms: blepharophimosis, arachnodactyly, and congenital contractures; Marden Walker Like Syndrome; Marden-Walker-like syndrome without psychmotor retardation; Marden Walker like syndrome without psychomotor retardation; SCARF2-RELATED CONDITION; VDEGS
Parent terms: is a autosomal recessive disease; is a blepharophimosis; is a syndrome; is a Arachnodactyly; is a Contracture; is a Multiple Abnormalities
